Organism: Homo sapiens
Source: GeneSigDB
Tissue: Breast
Study organism: Human
Platform: multiple platforms
Source paper: PMID 17410534, Table11

Genes (63):
- ACACB (acetyl-CoA carboxylase beta)
- ASPM (assembly factor for spindle microtubules)
- CCL2 (C-C motif chemokine ligand 2)
- CCN4 (cellular communication network factor 4)
- CCNB1 (cyclin B1)
- CDK1 (cyclin dependent kinase 1)
- CENPE (centromere protein E)
- CLDN8 (claudin 8)
- CNN1 (calponin 1)
- COL11A1 (collagen type XI alpha 1 chain)
- CSN2 (casein beta)
- CXCL10 (C-X-C motif chemokine ligand 10)
- DLGAP5 (DLG associated protein 5)
- ECT2 (epithelial cell transforming 2)
- EGF (epidermal growth factor)
- ELF5 (E74 like ETS transcription factor 5)
- ETNK1 (ethanolamine kinase 1)
- FABP3 (fatty acid binding protein 3)
- FABP4 (fatty acid binding protein 4)
- FN1 (fibronectin 1)
- FOLR1 (folate receptor alpha)
- GHR (growth hormone receptor)
- GPRC5B (G protein-coupled receptor class C group 5 member B)
- HMMR (hyaluronan mediated motility receptor)
- INHBA (inhibin subunit beta A)
- KIF23 (kinesin family member 23)
- KPNA2 (karyopherin subunit alpha 2)
- KRT15 (keratin 15)
- KRT5 (keratin 5)
- LALBA (lactalbumin alpha)
- LDB2 (LIM domain binding 2)
- MCM10 (minichromosome maintenance 10 replication initiation factor)
- MELK (maternal embryonic leucine zipper kinase)
- MFGE8 (milk fat globule EGF and factor V/VIII domain containing)
- MMP13 (matrix metallopeptidase 13)
- MOXD1 (monooxygenase DBH like 1)
- MTHFD2 (methylenetetrahydrofolate dehydrogenase (NADP+ dependent) 2, methenyltetrahydrofolate cyclohydrolase)
- MYH11 (myosin heavy chain 11)
- MYLK (myosin light chain kinase)
- NDC80 (NDC80 kinetochore complex component)
- NOX4 (NADPH oxidase 4)
- NUP155 (nucleoporin 155)
- NUP93 (nucleoporin 93)
- OAS1 (2'-5'-oligoadenylate synthetase 1)
- P4HA1 (prolyl 4-hydroxylase subunit alpha 1)
- PMEPA1 (prostate transmembrane protein, androgen induced 1)
- PRAF2 (PRA1 domain family member 2)
- PTHLH (parathyroid hormone like hormone)
- PTTG1 (PTTG1 regulator of sister chromatid separation, securin)
- RANBP1 (RAN binding protein 1)
- RRM2 (ribonucleotide reductase regulatory subunit M2)
- SERPINE1 (serpin family E member 1)
- SFTPD (surfactant protein D)
- SLC15A3 (solute carrier family 15 member 3)
- SLC16A4 (solute carrier family 16 member 4)
- SMARCA5 (SNF2 related chromatin remodeling ATPase 5)
- SPAG5 (sperm associated antigen 5)
- TK1 (thymidine kinase 1)
- TP63 (tumor protein p63)
- TPM2 (tropomyosin 2)
- TPX2 (TPX2 microtubule nucleation factor)
- USP39 (ubiquitin specific peptidase 39)
- VCAN (versican)

Signature: Breast_Klein07_63genes_human_Mouse
Table I. The 63 Genes Differentially Expressed in Human and Mouse Breast Tumors Genes that are already deregulated in the hyperplastic mammary glands of the transgenic mice (first day of lactation) are considered as early genes and those genes that are additionally deregulated in the tumors are considered as late genes.The last 3 col
